# TG(20:2n6/18:0/20:4(8Z,11Z,14Z,17Z))

Organism: Homo sapiens
Source: Harmonizome dataset HMDB Metabolites of Enzymes
Set type: metabolite
Association: protein-metabolite associations by manual literature curation
Measurement: association by literature curation

Genes (34):
- APOA4 (apolipoprotein A4)
- LIPE (lipase E, hormone sensitive type)
- PNLIP (pancreatic lipase)
- MOGAT3 (monoacylglycerol O-acyltransferase 3)
- CPT1B (carnitine palmitoyltransferase 1B)
- PNPLA4 (patatin like domain 4, phospholipase and triacylglycerol lipase)
- CES1 (carboxylesterase 1)
- DGAT2 (diacylglycerol O-acyltransferase 2)
- MGLL (monoglyceride lipase)
- CD36 (CD36 molecule (CD36 blood group))
- APOB (apolipoprotein B)
- CEL (carboxyl ester lipase)
- APOC3 (apolipoprotein C3)
- APOE (apolipoprotein E)
- PLB1 (phospholipase B1)
- PNLIPRP2 (pancreatic lipase related protein 2 (gene/pseudogene))
- SLC27A1 (solute carrier family 27 member 1)
- MOGAT1 (monoacylglycerol O-acyltransferase 1)
- LIPG (lipase G, endothelial type)
- DGAT1 (diacylglycerol O-acyltransferase 1)
- LIPC (lipase C, hepatic type)
- PNPLA3 (patatin like domain 3, 1-acylglycerol-3-phosphate O-acyltransferase)
- CPT1A (carnitine palmitoyltransferase 1A)
- MTTP (microsomal triglyceride transfer protein)
- LIPA (lipase A, lysosomal acid type)
- LIPF (lipase F, gastric type)
- MOGAT2 (monoacylglycerol O-acyltransferase 2)
- CETP (cholesteryl ester transfer protein)
- PNLIPRP1 (pancreatic lipase related protein 1)
- P4HB (prolyl 4-hydroxylase subunit beta)
- LPL (lipoprotein lipase)
- CPT2 (carnitine palmitoyltransferase 2)
- APOA5 (apolipoprotein A5)
- APOA1 (apolipoprotein A1)

Link: http://www.hmdb.ca/metabolites/HMDB53311
